S-(hydroxymethyl)glutathione dehydrogenase [NAD(P)+] activity
Escherichia coli K-12, Gene Ontology annotations

Catalysis of the reaction: S-(hydroxymethyl)glutathione + NAD(P)+ = S-formylglutathione + NAD(P)H + H+.

Identifier: GO:0051903
Parent terms: is a oxidoreductase activity, acting on the CH-OH group of donors, NAD or NADP as acceptor
Child terms with annotated genes: S-(hydroxymethyl)glutathione dehydrogenase (NADP+) activity (1); S-(hydroxymethyl)glutathione dehydrogenase (NAD+) activity (1)
Aspect: molecular function
Evidence codes: IBA biological aspect of ancestor; IDA direct assay; IEA electronic annotation

Genes annotated directly (1):
- frmA (S-(hydroxymethyl)glutathione dehydrogenase): enables, IDA PMID:1731906; IEA; IBA
